Organism: Homo sapiens
Source: miEAA, miRWalk Organs mature

microRNAs (1):
hsa-miR-10a-5p

microRNA set: Aorta Thoracic
